# multiple myeloma cell line

Organism: Homo sapiens
Source: Harmonizome dataset TISSUES Text-mining Tissue Protein Expression Evidence Scores
Set type: tissue
Association: protein-tissue associations from automated text-mining of biomedical literature
Measurement: association by text-mining

Genes (423):
INSR, IL6, ANXA5, INS, CASP3, CNTN5, BCL2L1, STAT3, GHR, IL6R, BAX, BIRC5, CCND1, AKT1, IGF1, FGFR3, ZNF287, TOGARAM1, IFNA1, JAK2, TNFSF10, CD38, CASP8, BCL2L11, NR3C1,
ITGA5, CASP9, PIMREG, JAK1, PARP1, TUBBP5, XIAP, USHBP1, INA, C1orf35, DIABLO, HSP90AA1, TUBBP1, DEPTOR, IDE, CDKN2A, TP53, RPL9, XBP1, CDK9, TACR1, SDC1, MYEOV, BCL2, ZFYVE16,
NOP2, BST2, NFKBIA, MTOR, TNFSF13B, CDK4, UBE3C, UBA6, LPO, TXNIP, JAG2, CCND2, NCCRP1, FANCD2, TAC1, XAF1, COL21A1, VEGFA, WSB2, CD40, CHEK1, MCL1, BUD23, FASLG, HRAS,
CD19, IFNAR2, ABCG2, PTPN11, STAT1, CCNB1, FN1, SKA1, ITGA4, SRC, CD74, MAP1LC3B, JUN, PAX5, PRL, CDK2, TNFRSF11B, CD44, CDK6, DNAJB4, DAZAP2, PRDM1, CMTM5, HDAC9, CD34,
KCNRG, ABCB1, TYK2, TNFRSF10B, CD82, TRAF4, CXCL12, IGF1R, UBE2D3, PSMA5, FAS, NUP155, MAF, MCC, TNFSF11, IRF4, MAPK3, IGH, GALNT2, CASP2, CARD14, TXNRD1, CDKN2C, NBEA, USP8,
IGF2, BDNF, KLRK1, BIRC2, GPR135, CD79A, CD226, ZNF521, CDK19, RPS6KB1, MAPK8, CD9, BANF1, CD81, TRAP1, EIF4EBP1, IL9R, HSPA6, PIM2, EZH2, CD40LG, NOTCH1, CSAG3, CSAG2, PRKCB,
ICAM1, ITGAL, MAGEC1, H3-7, HSP90B1, CSF2, H3-3B, H3-3A, NRAS, CXCL16, KREMEN1, NCAM1, IGBP1, COG1, COBL, HIRA, GRB2, GH2, CIAPIN1, CDKN1A, CDC25A, MMP9, MAP3K20, KDM4B, ACTB,
XPO5, FCER2, CCL3, TLR9, P2RX7, WWOX, IL2, KLRC2, MAFB, GALNT1, JAG1, ACTG1, CTRL, IFNAR1, PTAFR, DDIT3, CRBN, NSD2, NUAK1, FCMR, KRAS, IRS1, TGM6, DNMT3A, TNFAIP3,
GNGT1, IL12RB2, TNFRSF10C, CD320, IQGAP1, SCYL1, PTPRD, GRIN3B, ATG5, PTPN12, FDFT1, AFF1, TACR2, KDM1A, EIF2AK3, MBOAT2, HSPA1L, CD99, GLRX2, TNF, IGKV3-20, PSMB5, RRAD, RELA, PTEN,
TNFAIP8, GADD45A, DNMT1, CRKL, VCAM1, TANK, DEFB1, SMYD3, NOG, SSX4B, SSX4, NEIL1, MMP2, MIR21, CCR4, CFLAR, ATR, SIVA1, HLA-A, CASP7, ETS2, DNTT, CXCR4, CSF2RA, TRAF6,
TLR1, PAX2, CDC7, PDIA6, B2M, ITGB7, CTRC, ORAI3, DKK1, IGHV4-34, PTK7, DNAJA1, FGR, TNK2, CILK1, GH1, MYC, IFNGR1, SPA17, PTMS, HLA-DRB4, SLAMF6, IL2RG, FDPS, LILRB1,
MIRLET7B, NLE1, SSX1, APAF1, CES2, ULBP2, CD1D, TNFRSF10A, IGLV2-14, IGLL5, CCND3, HDAC8, IGHV1-2, LGALS1, PCLAF, CCL5, B4GALNT1, KIF11, ACVR1, CYP2C19, FADD, RAB25, ACVR2A, KRT6A, TP63,
PDCD5, MAPRE2, UBD, ITGAD, HDAC6, TMEM11, VPS11, CCR5, UBA1, RHOD, TPPP, PIAS3, DLC1, STAT5B, RASSF1, RPL32, ANXA2, TOP3A, GPR55, AHR, TLR3, LAMC1, HSPH1, HRK, ZNF224,
SCGB1D1, CENPE, IL6ST, THRA, CCNE2, DUSP5, CASP6, ADAMTS2, AGPAT2, TLR8, RNASE3, CFH, PSMB10, RNASEH2A, CYCS, SNHG12, BAG2, PRMT1, MGMT, TXN2, MYCN, UBE2D2, SFRP1, GRM8, SERPINB6,
IL1A, STX3, PRAME, CD47, ASPM, SPIB, DDB1, VDR, PSMC6, RHOA, GRIA4, TSKU, GLIS2, NPTN, LALBA, CHD4, STAT2, CDC25C, KITLG, H2AX, HSP90AB1, VEGFC, LYN, ID1, ATF4,
CBL, BMP6, HDAC1, SUV39H1, ICAM3, CCL11, YES1, PRLR, RAPGEF1, LRP5, WNT3, PTPN13, HNRNPA1, ATF3, PI3, STX4, HNRNPK, RASD1, KLRD1, CEBPE, TMEM132D, GADD45G, KLRC1, ID4, AK6,
RRAS, BMP2, HLA-C, LGALS7, MYBL2, EIF2S1, OCM2, IFNA21, PINX1, OCM, STX1A, SLC38A2, RNGTT, E2F4, PTPN6, EIF5A, CD22, IL4, TLR5, C19orf48P, PRDX3, TMPO, IFNA17
